Organism: Homo sapiens
Source: DisGeNET, curated associations
Class: Finding

Associated genes (10):
- EIF4A3 (eukaryotic translation initiation factor 4A3): score 0.40; GENOMICS_ENGLAND; 1 papers
- AMMECR1 (AMMECR nuclear protein 1): score 0.40; GENOMICS_ENGLAND; 1 papers
- FBXL3 (F-box and leucine rich repeat protein 3): score 0.40; GENOMICS_ENGLAND; 1 papers
- PUS7 (pseudouridine synthase 7): score 0.40; GENOMICS_ENGLAND; 1 papers
- RSPH4A (radial spoke head component 4A): score 0.40; GENOMICS_ENGLAND; 1 papers
- IGFALS (insulin like growth factor binding protein acid labile subunit): score 0.30; GENOMICS_ENGLAND; 1 papers
- SLC2A2 (solute carrier family 2 member 2): score 0.30; GENOMICS_ENGLAND; 1 papers
- IQSEC1 (IQ motif and Sec7 domain ArfGEF 1): score 0.30; GENOMICS_ENGLAND; 1 papers
- KDM3B (lysine demethylase 3B): score 0.30; GENOMICS_ENGLAND; 1 papers
- SLC10A7 (solute carrier family 10 member 7): score 0.30; GENOMICS_ENGLAND; 1 papers

Disease: Short stature
UMLS: C0349588
